actin crosslink formation
Macaca mulatta, Gene Ontology annotations

The process in which two or more actin filaments are connected together by proteins that act as crosslinks between the filaments. The crosslinked filaments may be on the same or differing axes.

Identifier: GO:0051764
Synonyms: actin crosslinking; formation of actin crosslink
Parent terms: is a actin filament organization
Aspect: biological process
Evidence codes: IBA biological aspect of ancestor; IEA electronic annotation; ISS sequence or structural similarity

Genes annotated directly (1):
- DPYSL3 (dihydropyrimidinase like 3): involved in, ISS; IBA

Genes annotated directly: involved in, IEA (5):
- AIF1 (allograft inflammatory factor 1)
- EFHD2 (EF-hand domain family member D2)
- EPS8 (EGFR pathway substrate 8, signaling adaptor)
- FLNA (filamin A)
- MARCKS (myristoylated alanine rich protein kinase C substrate)

Genes annotated directly: involved in, IBA (7):
- GAS2L1 (growth arrest specific 2 like 1)
- BAIAP2L2 (BAR/IMD domain containing adaptor protein 2 like 2)
- GAS2 (growth arrest specific 2)
- GAS2L3 (growth arrest specific 2 like 3)
- BAIAP2L1 (BAR/IMD domain containing adaptor protein 2 like 1)
- GAS2L2 (growth arrest specific 2 like 2)
- BAIAP2 (BAR/IMD domain containing adaptor protein 2)
